# Sphingolipid metabolism

Organism: Danio rerio
Source: FishEnrichr library KEGG 2019
Set type: genes taking part in a curated pathway

Genes (59):
acer1, acer2, acer3, arsa, asah1a, asah1b, asah2, b4galt6, cerk, cers1, cers2a, cers4b, cers5, cers6, degs1, degs2, enpp7.1, enpp7.2, gal3st1a, galca, galcb, gba1, gba2, gla, glb1,
kdsr, neu1, neu3.1, neu3.2, neu3.3, neu3.4, neu3.5, neu4, plpp1a, plpp2a, plpp2b, plpp3, ppap2d, sgms1b, sgms2a, sgpl1, sgpp1b, sgpp2, smpd1, smpd2a, smpd2b, smpd3, smpd4, smpd5, sphk1,
sphk2, sptlc1, sptlc2a, sptlc2b, sptlc3, ugcg, ugt8, zgc:153896, zgc:158263
